Phenotype: tracheal node cell
Species: Drosophila melanogaster
Database: FlyBase phenotype annotations (phenotypic class, or the anatomical structure affected)
Description: Specialized tracheocyte found at tracheal nodes. These cells play a critical role in fragmentation of the tracheal cuticle during moults and in remodeling of the tracheal epithelium during metamorphosis.
Identifier: FBbt:00005050
Parent terms: is a tracheocyte; part of tracheal node

Genes whose perturbation gives this phenotype (1):
- kkv (krotzkopf verkehrt): kkv<1> (embryonic stage 17) PMID:26836303
